ALDOA (Homo sapiens): relations recorded in MSigDB transcription factor motif sets

ALDOA has its expression controlled by AR; ATF4; BACH1; BACH2; CEBPA; CEBPB; CUX1; ELK1; ESR1; ESRRA; HNF4A; JUN; MAF; MAFG; MAZ; MEF2A; MYB; MYC; NFE2; NFE2L2; NR1H4; PITX2; SF1; SPI1; TCF3.